Organism: Danio rerio
Source: Gene Ontology annotations
Aspect: cellular component
Evidence codes: IEA electronic annotation; ISS sequence or structural similarity

Genes annotated directly (3):
- psmd11a: part of, ISS
- psmd11b: part of, ISS
- psmd1: part of, IEA

Further genes annotated to more specific terms (4):
adrm1, psmc3, psmc4, psmd9

GO term: proteasome accessory complex
A protein complex, that caps one or both ends of the proteasome core complex and regulates entry into, or exit from, the proteasome core complex.
Identifier: GO:0022624
Parent terms: is a protein-containing complex; part of proteasome complex; part of intracellular anatomical structure
Child terms with annotated genes: proteasome regulatory particle (7)
